Organism: Homo sapiens
Source: Harmonizome
Gene-disease associations sourced from curated repositories, GWAS catalogues, animal models and the scientific literature

APRT, DLD, XDH (Adenine Phosphoribosyltransferase Deficiency; Adenine phosphoribosyltransferase (APRT) deficiency is a rare autosomal recessive (AR) disorder characterized by the formation and hyperexcretion of 2,8-dihydroxyadenine (2,8-DHA) in urine, causing urolithiasis and crystalline nephropathy. (Orphanet Rare Disease Ontology, Orphanet_976))
CFH, HDAC8, SNCA (Amphetamine Or Related Acting Sympathomimetic Abuse)
ARHGDIB (Pulmonary Alveolitis)
ANGPT1, TM7SF2 (Advanced Lung Carcinoma)
ACTA1, ACTB (Secondary Myopathy)
COG5 (Cog5 Congenital Disorder Of Glycosylation)
ACE, IL10, LPA (Calcific Stenosis)
PVR (Poliomyelitis, Nonpoliovirus)
LEP, LMNA, PLIN1 (Acquired Generalized Lipodystrophy)
FGFR3, PLCG1, PXN (Achondroplasia, Severe, With Developmental Delay And Acanthosis Nigricans)
B2M, CALR, CSF3 (Light Chain (Al) Amyloidosis)
ABCC6 (Premature Occlusive Vascular Stenosis)
SAP130 (Left Ventricular Hypoplasia)
IFNG, IL1B, KIT, VIP (Smoldering Systemic Mastocytosis)
ALPL, ANKH, CRP (Rotator Cuff Tear Arthropathy)
ACAD8, AGR2, XBP1 (Granulomatous Ileocolitis)
ATOH1, CCND2 (Alcohol Toxicity)
CDKN2A, FGFR1 (Phosphaturic Mesenchymal Tumor, Malignant)
NGF (Chemical Cystitis)
CHN1 (Vertical Retraction Syndrome)
IL13 (Enterochromaffin Cell Hyperplasia)
CALCA, S100A12 (Neurovascular Disorder)
ACACA (Acetyl-Coa: Carboxylase Deficiency)
ADA, HAVCR2 (Reactive Hemophagocytic Syndrome)
ATAD3A, FA2H, KANSL1 (Positional Foot Deformity; A foot deformity resulting due to an abnormality affecting the muscle and soft tissue. In contrast if the bones of the foot are affected the term structural foot deformity applies. (Human Phenotype Ontology, HP_0005656))
TGFBI (Punctate Corneal Dystrophy)
ATM, ERBB2, MDM2 (Laryngopharyngeal Cancer)
ADA, ADK, AFP, ALB, EPOR, PKLR (Fetal Anemia)
LDLR, PKD1, PRKD1, REN (Carotid Artery, Internal, Dissection)
EPG5, EPGN, RAB7A, RAB7B (Absent Corpus Callosum Cataract Immunodeficiency)

Collection: DisGeNET Gene-Disease Associations
